increased cellular mtDNA level
Schizosaccharomyces pombe, PomBase single-locus phenotype annotations

A cell phenotype observed in the vegetative growth phase of the life cycle in which the amount of mitochondrial DNA present in the cell is higher than normal.

Identifier: FYPO:0008291
Synonyms: increased mitochondrial DNA content; increased mtDNA level
Parent terms: is a DNA content increased during vegetative growth

Genes whose perturbation gives this phenotype (1):
- shy1 (cytochrome c oxidase assembly protein Shy1): shy1delta (deletion, Enzyme assay data) PMID:39289458
